Disease: axial spondylometaphyseal dysplasia
Species: Rattus norvegicus
Database: Alliance of Genome Resources disease annotations
Description: A spondylometaphyseal dysplasia characterized by postnatal growth failure, metaphyseal changes of truncal-juxtatruncal bones, and retinal abnormalities that has material basis in homozygous or compound heterozygous mutation in the CFAP410 gene on chromosome 21q22.3.
Identifier: DOID:0112299
Synonyms: SMDAX; SMD, axial; spondylometaphyseal dysplasia, axial
Parent terms: is a autosomal recessive disease; is a spondylometaphyseal dysplasia
Evidence codes: IEA electronic annotation

Associated genes (1):
- Cfap410 (cilia and flagella associated protein 410): implicated via orthology, IEA based on CFAP410 (Hsa)
